Organism: Xenopus laevis
Source: Gene Ontology annotations
Aspect: molecular function
Evidence codes: IEA electronic annotation

Genes annotated directly (1):
- lcat.L (lecithin-cholesterol acyltransferase L homeolog): enables, IEA

GO term: phosphatidylcholine-sterol O-acyltransferase activity
Catalysis of the reaction: phosphatidylcholine + a sterol = a sterol ester + 1-acylglycerophosphocholine.
Identifier: GO:0004607
Parent terms: is a acyltransferase activity, transferring groups other than amino-acyl groups
